REACTOME_NON_CANONICAL_INFLAMMASOME_ACTIVATION
Mus musculus, MSigDB 2026.2.Mm, Reactome pathways

Non-canonical inflammasome activation

Exact source: R-MMU-9686114

Members (6):
Serpinb1a, Casp4, Il1b, Il18, Casp3, Gsdmd
